# dilation

Organism: Homo sapiens
Source: Harmonizome dataset GeneRIF Biological Term Annotations
Set type: biological term
Association: gene-biological term associations from literature-supported statements describing functions of genes
Measurement: association by literature curation

Genes (33):
- ACE (angiotensin I converting enzyme)
- APOE (apolipoprotein E)
- CD34 (CD34 molecule)
- CRP (C-reactive protein)
- CST3 (cystatin C)
- CYBB (cytochrome b-245 beta chain)
- DES (desmin)
- ELN (elastin)
- ESR1 (estrogen receptor 1)
- FBN1 (fibrillin 1)
- FGF23 (fibroblast growth factor 23)
- FNDC5 (fibronectin type III domain containing 5)
- GCDH (glutaryl-CoA dehydrogenase)
- GCH1 (GTP cyclohydrolase 1)
- GNAI2 (G protein subunit alpha i2)
- HBA1 (hemoglobin subunit alpha 1)
- IGF1 (insulin like growth factor 1)
- ISL1 (ISL LIM homeobox 1)
- KNG1 (kininogen 1)
- MMP3 (matrix metallopeptidase 3)
- MMP9 (matrix metallopeptidase 9)
- NCF1 (neutrophil cytosolic factor 1)
- NOS3 (nitric oxide synthase 3)
- NOX1 (NADPH oxidase 1)
- P2RX7 (purinergic receptor P2X 7)
- PGR (progesterone receptor)
- POMT1 (protein O-mannosyltransferase 1)
- PTGS2 (prostaglandin-endoperoxide synthase 2)
- PTX3 (pentraxin 3)
- SHH (sonic hedgehog signaling molecule)
- TNFSF12 (TNF superfamily member 12)
- TRPA1 (transient receptor potential cation channel subfamily A member 1)
- TRPM8 (transient receptor potential cation channel subfamily M member 8)
